microRNA set: GCN2-mediated signaling (GO:0140469)
Species: Mus musculus
Database: miEAA, GO Annotations indirect mature

microRNAs (7):
- mmu-miR-1195
- mmu-miR-3082-5p
- mmu-miR-1896
- mmu-miR-5135
- mmu-miR-139-5p
- mmu-miR-1199-5p
- mmu-miR-3089-5p
